Organism: Xenopus tropicalis
Source: Gene Ontology annotations
Aspect: molecular function
Evidence codes: IBA biological aspect of ancestor; IEA electronic annotation; ISS sequence or structural similarity

Genes annotated directly (3):
- bola2B (bolA family member 2B): enables, IBA
- nubp1 (nucleotide binding protein 1): enables, IEA; ISS
- nubp2 (nucleotide binding protein 2): enables, IEA; IBA

Genes annotated directly: enables, IEA (25):
aox1, aox3, cdk5rap1, cdkal1, ciapin1, dpyd, elp3, etfdh, fdx1, fdx1l.2, fdx2, isca1, isca2, iscu, lias, mocs1, ndufs1, ndufs7, nfu1, nubpl, rsad1, rsad2, sdhb, tyw1, xdh

Further genes annotated to more specific terms (20):
aco1, aco2, aifm3, cisd1, cisd2, cisd3, cmah, dph1, fxn, ireb2, LOC100498581, mutyh, ndufs8, ndufv1, nthl1, rfesd, rtel1, uqcrfs1, XB5959486, XB5992703

GO term: iron-sulfur cluster binding
Binding to an iron-sulfur cluster, a combination of iron and sulfur atoms.
Identifier: GO:0051536
Synonyms: Fe/S binding; iron sulfur cluster binding; iron sulphur cluster binding; iron-sulphur cluster binding
Parent terms: is a metal cluster binding
Child terms with annotated genes: 2 iron, 2 sulfur cluster binding (23); 3 iron, 4 sulfur cluster binding (2); 4 iron, 4 sulfur cluster binding (24)
